gga-miR-222b-3p
Gallus gallus, miRDB v6.0

Method: targets predicted by MirTarget, scored from 50 to 100; a score above 80 is most likely real

Predicted targets, score 80 to 90 (73):
- BEND4 (BEN domain containing 4)
- RAP1GAP2 (RAP1 GTPase activating protein 2)
- MARF1 (meiosis regulator and mRNA stability factor 1)
- PXMP4 (peroxisomal membrane protein 4)
- DMRT3 (doublesex and mab-3 related transcription factor 3)
- ATP1B1 (ATPase Na+/K+ transporting subunit beta 1)
- ANKS1A (ankyrin repeat and sterile alpha motif domain containing 1A)
- LHX8 (LIM homeobox 8)
- FOS (Fos proto-oncogene, AP-1 transcription factor subunit)
- MICU3 (mitochondrial calcium uptake family member 3)
- IPO7 (importin 7)
- MIER3 (MIER family member 3)
- OSBPL2 (oxysterol binding protein like 2)
- MARK1 (microtubule affinity regulating kinase 1)
- NAXD (NAD(P)HX dehydratase)
- PRR16 (proline rich 16)
- ANGPTL2 (angiopoietin-like 2)
- BRWD3 (bromodomain and WD repeat domain containing 3)
- MAGI1 (membrane associated guanylate kinase, WW and PDZ domain containing 1)
- VEZT (vezatin, adherens junctions transmembrane protein)
- NDST3 (N-deacetylase and N-sulfotransferase 3)
- ERBB4 (erb-b2 receptor tyrosine kinase 4)
- ATXN1 (ataxin 1)
- DAB1 (DAB1, reelin adaptor protein)
- EDN2 (endothelin 2)
- IRF2 (interferon regulatory factor 2)
- NFASC (neurofascin)
- LCT (lactase)
- ATF7IP (activating transcription factor 7 interacting protein)
- XKR4 (XK related 4)
- XKR6 (XK related 6)
- SPPL3 (signal peptide peptidase like 3)
- XRN1 (5'-3' exoribonuclease 1)
- EIF3J (eukaryotic translation initiation factor 3 subunit J)
- SLC31A1 (solute carrier family 31 member 1)
- DCAF7 (DDB1 and CUL4 associated factor 7)
- SOCS1 (suppressor of cytokine signaling 1)
- SMURF2 (SMAD specific E3 ubiquitin protein ligase 2)
- WASF3 (WASP family member 3)
- ITGB3 (integrin subunit beta 3)
- ZNF622 (zinc finger protein 622)
- PCSK5 (proprotein convertase subtilisin/kexin type 5)
- TAB2 (TGF-beta activated kinase 1/MAP3K7 binding protein 2)
- PIK3R1 (phosphoinositide-3-kinase regulatory subunit 1)
- ANKFY1 (ankyrin repeat and FYVE domain containing 1)
- BTBD3 (BTB domain containing 3)
- LIN7C (lin-7 homolog C, crumbs cell polarity complex component)
- TRIB2 (tribbles pseudokinase 2)
- FBXL4 (F-box and leucine rich repeat protein 4)
- PLCL2 (phospholipase C like 2)
- LOC429785 (G protein-activated inward rectifier potassium channel 1-like)
- VAPB (VAMP associated protein B and C)
- LEUTX (leucine twenty homeobox)
- ADD1 (adducin 1)
- ALDH1A3 (aldehyde dehydrogenase 1 family member A3)
- CSF1R (colony stimulating factor 1 receptor)
- ASMT (acetylserotonin O-methyltransferase)
- TNRC6C (trinucleotide repeat containing 6C)
- ARHGEF7 (Rho guanine nucleotide exchange factor 7)
- HPGD (hydroxyprostaglandin dehydrogenase 15-(NAD))
- GNPTAB (N-acetylglucosamine-1-phosphate transferase alpha and beta subunits)
- CCNA2 (cyclin A2)
- HMBOX1 (homeobox containing 1)
- PTPRM (protein tyrosine phosphatase, receptor type M)
- BICDL1 (BICD family like cargo adaptor 1)
- TCF7 (transcription factor 7)
- NUFIP2 (NUFIP2, FMR1 interacting protein 2)
- UPK3A (uroplakin 3A)
- TP53BP2 (tumor protein p53 binding protein 2)
- ADAMTSL1 (ADAMTS like 1)
- TEAD3 (TEA domain transcription factor 3)
- TLE3 (transducin like enhancer of split 3)
- SLC7A7 (solute carrier family 7 member 7)

Predicted targets, score 90 to 100 (45):
ABHD17B, ACER2, ADAMTS9, ANKHD1, ARF4, ATAD2B, ATOSA, BTG2, C3H1ORF115, CDKN1B, CHD7, CHRNA7, CLVS2, CPT2, EIF5A2, EML5, ETV3, FRY, GABRA1, HECTD2, IRX5, KLF7, MEGF9, MYLIP, PCMTD1,
PITPNM2, PPP3R1, PPP6R2, PRDM1, PROM1, PTPRA, RALGAPA1, RFX7, RIMS3, RPIA, RSBN1L, SESN3, SLC38A2, SNAPC5, STXBP6, TCF12, TMCC1, TTBK2, USP54, YPEL1

Transcript models since retired from RefSeq, score 80 or more (70):
XM_015275967, XM_015284968, XM_015291402, XM_015282845, XM_015291901, XM_015286929, XM_015283900, XM_015280210, XM_015285768, XM_015287376, XM_015291899, XM_015285126, XM_015297713, XM_015278735, XM_015278767, XM_015275962, XM_004935234, XM_015286931, XM_015284948, XM_015283899, XM_015282946, XM_015290913, XM_015283526, XM_003640755, XM_015289693,
XM_004944519, XM_015299304, XM_015285771, XM_015286932, XM_015293468, XM_015291850, XM_015299023, XM_004935601, XM_015293637, XM_015290914, XM_015293158, XM_015299022, XM_015286930, XM_015284958, XM_015285120, XM_015279402, XM_015294527, XM_420414, XM_015293466, XM_015291898, XM_015283527, XM_003641125, XM_015295121, XM_015276360, XM_004944723,
XM_015294530, XM_015299021, XM_015299020, XM_015282595, XM_015297840, XM_015278708, XM_015291902, XM_015275963, XM_015288334, XM_015276239, XM_015291944, XM_015294526, XM_015288335, XM_015289831, XM_015291900, XM_015293467, XM_015285766, XM_015290912, XM_015283860, XM_015284275
